Organism: Homo sapiens
Source: LncTarD

Positively regulated targets (1):
- MACC1 (MET transcriptional regulator MACC1): Colorectal cancer, ceRNA(miR-338-3p), cell proliferation(+);cell migration(+);cell invasion(+); PMID 32595704

Regulator (lncRNA or gene): lnc-HSD17B11-1:1
